Organism: Mus musculus (genes given as human orthologs)
Source: Harmonizome dataset MPO Gene-Phenotype Associations
Set type: phenotype
Association: gene-phenotype associations from phenotyping studies of knockout mice
Measurement: association by various assays depending on phenotype

Genes (7):
AGTR1, VDR, ACE, NR3C1, AGT, ACE2, TGFB1

Gene list: abnormal circulating angiotensinogen level
anomaly in the concentration of the serum globulin formed by the liver that is cleaved by renin to form angiotensin I (Mammalian Phenotype Ontology, MP_0006373)
Link: http://www.informatics.jax.org/searches/Phat.cgi?id=MP:0006373
